Organism: Saccharomyces cerevisiae S288C
Source: Gene Ontology annotations
Aspect: cellular component
Evidence codes: IBA biological aspect of ancestor; IPI physical interaction; NAS non-traceable author statement

Genes annotated directly (10):
- HAP1 (Hap1p): part of, NAS PMID:15102838
- YDJ1 (type I HSP40 co-chaperone YDJ1): part of, NAS PMID:15102838
- SSA2 (Hsp70 family chaperone SSA2): part of, NAS PMID:15102838
- SRO9 (Sro9p): part of, NAS PMID:15102838
- CYC8: part of, IPI with TUP1 PMID:9111019; IBA
- GAL80: part of, NAS PMID:20979343
- SSA1 (Hsp70 family ATPase SSA1): part of, NAS PMID:15102838
- TUP1 (chromatin-silencing transcriptional regulator TUP1): part of, IPI with CYC8 PMID:9111019
- GAL4: part of, NAS PMID:20979343
- SIF2 (Sif2p): part of, IBA

Further genes annotated to more specific terms (5):
- BUR6
- HMRA1 (Hmra1p)
- MATALPHA2 (homeodomain mating type protein alpha2)
- MCM1
- NCB2

GO term: transcription repressor complex
A protein complex that possesses activity that prevents or downregulates transcription.
Identifier: GO:0017053
Synonyms: transcription factor inhibitor complex; transcriptional repressor complex
Parent terms: is a transcription regulator complex
Child terms with annotated genes: RNA polymerase II transcription repressor complex (7)
